Organism: Mus musculus
Source: Gene Ontology annotations
Aspect: biological process
Evidence codes: IDA direct assay; ISO sequence orthology; ISS sequence or structural similarity

Genes annotated directly (2):
- Col4a3 (collagen, type IV, alpha 3): acts upstream of or within positive effect, ISS; ISO
- Dlk1 (delta like non-canonical Notch ligand 1): involved in, IDA PMID:24584117

Genes annotated directly: involved in, ISO (5):
Ccl2, Flt1, Mef2c, Pparg, Tsc2

GO term: negative regulation of vascular endothelial cell proliferation
Any process that stops, prevents or reduces the frequency, rate or extent of vascular endothelial cell proliferation.
Identifier: GO:1905563
Synonyms: down regulation of vascular endothelial cell proliferation; down-regulation of vascular endothelial cell proliferation; downregulation of vascular endothelial cell proliferation
Parent terms: is a negative regulation of endothelial cell proliferation; is a regulation of vascular endothelial cell proliferation
Regulates: negatively regulates vascular endothelial cell proliferation
